# cranial ganglion development

Organism: Danio rerio
Source: Gene Ontology annotations
Aspect: biological process
Evidence codes: IMP mutant phenotype

The process whose specific outcome is the progression of a cranial ganglion over time, from its formation to the mature structure.

Genes annotated directly (1):
- oxr1b (oxidation resistance 1b): acts upstream of or within, IMP PMID:36130215

Further genes annotated to more specific terms (2):
- diras1b (DIRAS family GTPase 1b)
- mib1 (MIB E3 ubiquitin protein ligase 1)

Identifier: GO:0061550
Parent terms: is a ganglion development; part of cranial nerve development
Child terms with annotated genes: trigeminal ganglion development (2)
